Set: hyperacusis
Species: Homo sapiens
Database: Harmonizome dataset HPO Gene-Disease Associations
Description: Over-sensitivity to certain frequency ranges of sound. (Human Phenotype Ontology, HP_0010780)
Link: http://compbio.charite.de/hpoweb/showterm?id=HP:0010780
Set type: phenotype
Association: gene-phenotype associations by mapping disease genes to disease phenotypes
Measurement: association by data aggregation

Genes (10):
- LIMK1 (LIM domain kinase 1)
- GTF2IRD1 (GTF2I repeat domain containing 1)
- CLIP2 (CAP-Gly domain containing linker protein 2)
- RAI1 (retinoic acid induced 1)
- RFC2 (replication factor C subunit 2)
- TBL2 (transducin beta like 2)
- BAZ1B (bromodomain adjacent to zinc finger domain 1B)
- ELN (elastin)
- FLII (FLII actin remodeling protein)
- GTF2I (general transcription factor IIi)
